Kinase: STK10 (serine/threonine kinase 10)
Organism: Homo sapiens
Source: PTMsigDB
Category: kinase substrate sites from in vitro kinase-to-phosphosite screens

Substrates and sites (2):
- HSP90AB1 (heat shock protein 90 alpha family class B member 1): T637
- STK10 (serine/threonine kinase 10): S450; S454; S455; S438; S444; T459
